Organism: Homo sapiens
Source: ChEA3 tissue library, skin
Content: genes co-expressed with the factor in samples of this tissue

Co-expressed genes (300):
RP11-586D19.1 MTND4P30 LGSN IZUMO1 ADGRD2 RP11-124D2.7 PCDHGA1 AC110926.4 LILRA2 RP11-566K19.12 EXD1 AP006285.1 AP006285.2 GSTT4 KCNA7 STMND1 SPIB CFAP97D1 DFFB RPS6P20 HAMP CDH7 IYD VSIG1 KCTD19
BCL2L15 TMEM266 TLR10 ACOXL AARD CEACAM22P FRRS1L ABHD1 FLJ42102 SCIMP CTB-134H23.3 SLC36A3 ATP1A4 HMGB1P39 DGKB STRC CTD-2521M24.4 IL12RB1 KLF2P4 MRPS17P1 MYT1L GP2 MDS2 CABP4 SLC13A5
ANKRD62 CREG2 CATIP MEFV LINC03042 FBXO40 ANGPT4 SLC26A8 ZIM3 AQP6 CTRC PRSS40A SULT2A1 AC009967.3 PDE4C CCDC198 AC010886.2 RP11-58E21.1 PSPN CYP3A43 VENTXP4 CD22 RP11-229P13.2 A1BG BEND2
ZBP1 CDH17 CDC20B AC016712.1 ATP6V0D2 AC156455.2 KIF6 NPFFR1 TRIM73 AL354828.1 RP11-44F14.1 OTUD6A RP11-111M22.2 POLN TPTE2P2 WNT9B PTCHD1 ACTG1P9 POU5F1B TMEM105 RP11-169L17.3 KCNK3 TMEM213 RP11-270M14.1 PTGES3L
ASB18 DNAJC5B SYT5 CTCFL RP11-346I3.2 PDCD6IPP2 MTCO1P25 AC105339.1 TCF23 RHBG AC005176.2 ARL11 AK9 TMEM145 F2RL3 LILRB1 PRR27 PNLIPRP1 IZUMO2 OR51E2 SPATA31A7 SLC28A2 ZNF396 WFDC8 AGBL4
RPL29P25 ZNF347 TMEM130 KLHL26 RP11-624J6.2 SNX29P2 SLAMF6 RP11-307A17.2 CATSPERG SCN3B YWHAQP5 CYP1A2 RP11-809N15.3 RP5-1198O20.5 RP5-1000K24.2 WBP2NL HSD17B13 CLNK SPACA6 HCAR1 ZNF713 MSANTD1 SIGLEC11 SLC52A1 BNIP3P28
LILRA6 CTC-281F24.3 SLC14A2 HYAL4 IAPP ZNF785 AC005281.1 VENTX SLC36A2 RP11-362F19.2 TCAM1P ZNF969P HSPE1P10 SVOP MKRN9P SLC11A1 C6orf163 SIGLEC8 NLRP12 IL40 DIRAS2 ADRA1A AC111200.2 RP11-153I24.5 SPMIP5
CYP8B1 ZBTB8B ABCC13 TMPRSS11BNL ST18 USHBP1 LA16C-431H6.6 NIBAN3 LPO AC012454.4 ZNF169 FCAR PCDH11Y MYO18A TLCD3B RHEX GOLGA6L22 C5AR2 RP11-77H9.1 MORN3 CFAP299 ZNF674 SEC14L4 OTOA C2orf81
CIBAR1P2 FCRL2 RP11-266I3.1 AGXT CTC-543D15.1 ZNF382 AL049794.1 C8orf34 RP13-130D24.1 RP11-260N14.1 PDZD7 CAGE1 CTB-50L17.14 ZKSCAN3 MYCBPAP RP11-483G21.3 GRM6 RP11-333E13.4 TMEM191C RP11-310N16.1 ONECUT3 ZDHHC8BP UGT2B15 NR1I3 SLC30A2
INGX PPP5D1P SNTG1 MOBP RPL7P41 NIM1K PLEKHD1 DMBT1L1 CCDC62 FAM186A ZNF619 CDH18 DOCK8-AS1 NPAP1 COX6B2 BTNL9 TBXA2R SAG FAM153CP AC073065.3 LRRD1 USP9YP3 WDR97 AC074019.2 RP13-198D9.4
LRRC37A9P RP11-551L14.4 ARHGDIG NCMAP CFAP74 FER1L5 CCDC27 C2orf92 ZNF716 TERB1 NUGGC CYP2B6 AC063976.7 RSPH10B2 RP11-339B9.1 ZNF556 SCN11A ADAM29 C1orf167 NPHP1 TMEM78 VWCE ZNF835 NLRP8 RP1-217P22.2
ZNF157 DACT3 LRRC74B KLB CYP17A1 RP11-1016B18.1 GFI1B SMIM31 FAM227A TNFSF14 PMCHL1 NYAP2 HRH4 CRX FFAR2 GALR1 FBXW12 ZNF843 CLEC4M ST8SIA5 GAPDHP72 TLL2 ZFR2 AL354828.2 TAS2R4

Transcription factor: RAX2 (retina and anterior neural fold homeobox 2)
